Gene set: hexose biosynthetic process (GO:0019319)
Species: Saccharomyces cerevisiae
Database: YeastEnrichr library GO Biological Process 2018
Set type: genes annotated to a Gene Ontology biological process

Genes (15):
MDH2, TDH3, TDH2, FBA1, TPI1, ENO1, PGK1, PYC1, PCK1, TDH1, PYC2, FBP1, GPM1, PGI1, ENO2
